Organism: Homo sapiens
Source: miEAA, miRTarBase mature

microRNAs (1):
- hsa-miR-335-5p

microRNA set: KLRB1
